microRNA set: U1 snRNP (GO:0005685)
Species: Mus musculus
Database: miEAA, GO Annotations indirect mature

microRNAs (31):
mmu-miR-295-3p, mmu-miR-302b-3p, mmu-miR-362-5p, mmu-miR-362-3p, mmu-miR-17-5p, mmu-miR-298-5p, mmu-miR-294-3p, mmu-miR-291a-3p, mmu-miR-139-5p, mmu-miR-302d-3p, mmu-miR-876-5p, mmu-miR-1197-3p, mmu-miR-3082-5p, mmu-miR-3089-5p, mmu-miR-181a-5p, mmu-miR-1199-5p, mmu-miR-149-5p, mmu-miR-466i-3p, mmu-miR-329-3p, mmu-miR-105, mmu-miR-340-5p, mmu-miR-425-5p, mmu-miR-3969, mmu-miR-665-3p, mmu-miR-709,
mmu-miR-302a-3p, mmu-miR-669f-3p, mmu-miR-136-5p, mmu-miR-5135, mmu-miR-1195, mmu-miR-5126
